Organism: Homo sapiens
Source: ChEA3 tissue library, brain
Content: genes co-expressed with the factor in samples of this tissue

Co-expressed genes (300):
NEUROG1, GPR142, BHLHE23, XKR7, CHST8, CSPG4P3Y, DEFB115, NTRK1, PCBP4, AFAP1, MICAL1, UTS2R, HMGN2P26, AC116050.1, CACNA1H, SOD1P2, TUBB3, SPON2, RP11-107C10.1, NGFR, PRPH, SHOX2, EBF3, CHRNA1, PKDCC,
ONECUT2, ZNF847P, DBN1, AL034550.1, IGFBPL1, FSCN1, DRGX, PTPRU, MDGA1, GFRA1, NEUROD4, INA, DLL3, DISP3, GPRIN3, GMIP, ROBO1, ISL2, CRMP1, CHRM2, EBF1, PLPPR3, PTX4, DCHS2, ACLY,
CDH24, PTPRS, CELSR3, EFNA2, FIGNL2, DRD2, CTD-2560C21.1, PLD3, ZFYVE9P1, P2RX3, TFAP2D, RET, TMEM132E, RP11-304C16.2, ABCA5, GPC2, CH17-164J11.1, HTR3A, SSTR5, PRLH, GAA, POU4F3, PPP1R17, TMEM132A, NHLH2,
KIF26A, TLX2, GPR153, SHC2, MMP15, PRSS12, SCN9A, MEGF6, ISL1, STMN2, RPRM, VWFP1, ODAM, ZAP70, RYR1, L1CAM, SRRM1P2, NEFL, NPTX2, PIEZO2, SHD, RBM46, CILP2, TBC1D16, ELAVL2,
SEMA3C, FLNC, CHD4, NHLH1, SLC44A3, DPYSL3, RTN4RL1, RPL7P31, HOXB5, EPPK1, CARMIL3, PLXNA1, REEP1, DPYSL4, PTP4A3, FRMD7, PHOX2B, TMEM72, MYO18A, RP11-304C16.3, IGLON5, INSM1, TRAK1, RP11-157L3.6, MYT1,
CADM1, RASSF5, EIF4G2, RALGDS, CSPG4P4Y, SMPD3, RP3-400B16.2, PCDHB5, BASP1, MAFB, BAG6, NEFM, VAT1, CHAT, RAB1C, MAPK8, CHRNA3, IFFO2, RBP1, LDB1, TMEFF1, ZFTA, JUP, MANEAL, WDR86,
CRACD, P2RX1, LRRC55, KREMEN2, GPRIN1, ISLR2, AKAP12, XKR4, ASIC1, A4GALT, CORO7, ZMIZ1, PLEKHD1, IGSF3, SLC36A1, GRM2, DUSP4, RP11-403B2.3, GSK3B, PRKG1, ACAP3, NREP, SPSB1, ZBTB46, DGKK,
SLC5A7, PLXNA4, XPR1, LA16C-349E11.1, ANK2, GCK, TRAF4, FRMD3, ELAVL4, RIMS4, DSTNP4, CBFB, MARCHF4, UBA1, HRC, RAPGEF6, CELF3, NRP1, AC023274.6, GPSM1, PRKCI, LHX3, FADS2, AGRN, NCAM1,
HLA-G, SHISA5, RPS6KL1, COL6A5, PMEL, SDK1, OSBPL5, CEP170, RP11-241F15.9, MIB1, CNST, DAPK1, FLYWCH1P1, CH17-248H7.2, AKT1, SCARB2, RP11-726G23.12, OR2T1, XKRYP1, XKRYP2, OR5AO1P, THSD7A, IGLV8OR8-1, JAG2, MNX1,
GLRA2, ST6GAL1, PIRT, AP000593.5, KLF7, SBNO2, APC2, DCHS1, TMSB10, RP11-467N20.7, CYGB, GNAI2P1, PCDHAC1, NKAIN1, IGLV1-44, TUBB2B, NXPH4, MEIS3, FTH1P5, HTR7, SBK3, SUSD2, HOXB8, PLXNA3, RPS29P26,
MLLT11, RP11-478C6.1, DOCK6, IGLC2, SARM1, FTH1P2, GRAMD1A, RP1-13D10.5, HOXD9, HINT1P2, TSSK6, AC073135.4, THSD7B, DCX, ATCAY, MAP6, PCDHB2, TMEM120B, IGHM, IGHV4-4, DNAJB5, DYNC1H1, EEF2, KIDINS220, LGMNP1,
NELL1, HS3ST6, SCN10A, RP4-590F24.1, CCL17, ACTBL2, NRG1, ALPK3, TNPO1, SEMA6C, CSDE1, POTEKP, SLC2A6, PFN1P10, TPTE2P4, RXFP3, SYT4, SKAP2, IGKV2OR2-8, SHC1P1, IGKV2OR2-2, PRELID3BP7, DUSP8, SUMO2P2, LIPJ

Transcription factor: MAFA (MAF bZIP transcription factor A)
